Organism: Homo sapiens
Source: Enrichr library Rare Diseases AutoRIF ARCHS4 Predictions
Set type: genes associated with a disease
Resource: https://amp.pharm.mssm.edu/geneshot/

Genes (200):
TLR2, IRF7, ARHGAP30, PLAUR, LACTB, LILRA6, TNFAIP2, NFKBIA, PARP12, SLAMF7, PTAFR, PLEK, SBNO2, OASL, ZC3H12A, STX11, ADAM8, THEMIS2, UNC93B1, STAT6, CD68, IFIH1, SIGLEC1, NCF1C, RHOG,
LSP1, ELF4, ADORA2A, GPSM3, RNF19B, NINJ1, CLEC4E, PARP10, LYN, AP5B1, WIPF1, EHD1, PIM3, TNFRSF14, HLA-A, NEURL3, PILRA, HELZ2, IRF9, PTPN6, AOAH, SOD2, LCP2, FFAR3, GRAMD1A,
CTSZ, FMNL1, WAS, MX2, TNIP1, IFIT3, TNFAIP8, HLA-E, CEBPB, DOCK2, FERMT3, CCL3L3, APOL6, PFKFB3, TICAM1, PIK3AP1, PTGS2, SMAP2, PLEKHO1, N4BP1, PRKCD, FCGRT, VASP, IL6R, SLC43A2,
OAS2, NIPAL4, TRAF1, APOBR, HCK, GPR132, TNF, PPP1R18, SQOR, LITAF, EFHD2, RAB7B, CD40, ISG20, ACOD1, CCR5, IL10RA, AQP9, CASP5, FCER1G, SIRPA, HLA-B, TLR8, NFKB2, OGFR,
CCR1, LILRB4, GRN, SPI1, LILRB3, IL10, RELB, GBP2, SLC15A3, NLRC5, NCF1, KMO, MYO9B, ARRB2, PLEKHO2, IL1RN, ICAM1, TNFRSF1B, TYROBP, IFI35, HCLS1, MOB3C, NCKAP1L, CD4, CYTH4,
IRF1, LILRB2, TYMP, IER3, ZNFX1, TBXAS1, MYO1G, EMILIN2, LCP1, CMPK2, LAPTM5, TNIP3, IRF5, MMP19, NFKB1, DRAM1, SOCS3, TRIM25, ITGAX, ADA2, CTSS, NOD2, SUSD6, FGR, BCL3,
CD274, TCIRG1, C5AR1, PML, VAV1, SLC2A6, GADD45B, MGAT1, DDX60L, CXCL3, PIK3R5, RIN3, ARID5A, KDM6B, LGALS9, OSCAR, LILRB5, STAT5A, TAP1, SLAMF1, PARP14, RASSF5, MAP2K3, ARAP1, GPR84,
LILRB1, CCRL2, CD53, DHX58, MSC, SPHK1, ACSL1, NCF2, NCF1B, TOM1, ADGRE2, IFNGR2, NFKBIE, SIGLEC9, GMIP, IL1B, ADPRH, AMPD3, SOCS1, IL15RA, ELL, MAN2B1, CYTH1, IL27, IRAK2

Gene set: Periodic fever familial autosomal dominant
